ZNF451
Homo sapiens, miEAA, NPInter mature

microRNAs (80):
hsa-miR-1-3p, hsa-miR-1178-3p, hsa-miR-1208, hsa-miR-1252-5p, hsa-miR-126-3p, hsa-miR-1269a, hsa-miR-1271-3p, hsa-miR-1288-3p, hsa-miR-1297, hsa-miR-136-3p, hsa-miR-138-1-3p, hsa-miR-144-3p, hsa-miR-145-3p, hsa-miR-155-3p, hsa-miR-182-3p, hsa-miR-1827, hsa-miR-19a-3p, hsa-miR-19b-1-5p, hsa-miR-202-3p, hsa-miR-204-5p, hsa-miR-205-3p, hsa-miR-206, hsa-miR-211-5p, hsa-miR-2117, hsa-miR-224-3p,
hsa-miR-26a-2-3p, hsa-miR-26b-3p, hsa-miR-300, hsa-miR-302b-3p, hsa-miR-302d-3p, hsa-miR-3117-3p, hsa-miR-3163, hsa-miR-3167, hsa-miR-3169, hsa-miR-3199, hsa-miR-320b, hsa-miR-320c, hsa-miR-320d, hsa-miR-330-3p, hsa-miR-335-3p, hsa-miR-381-3p, hsa-miR-4273, hsa-miR-433-3p, hsa-miR-4429, hsa-miR-4465, hsa-miR-452-3p, hsa-miR-491-3p, hsa-miR-518d-3p, hsa-miR-518e-3p, hsa-miR-518f-3p,
hsa-miR-5195-3p, hsa-miR-519a-3p, hsa-miR-519b-3p, hsa-miR-519c-3p, hsa-miR-520c-3p, hsa-miR-522-3p, hsa-miR-523-3p, hsa-miR-526a-5p, hsa-miR-548s, hsa-miR-576-3p, hsa-miR-579-3p, hsa-miR-590-3p, hsa-miR-607, hsa-miR-613, hsa-miR-644a, hsa-miR-646, hsa-miR-650, hsa-miR-655-3p, hsa-miR-656-3p, hsa-miR-664a-3p, hsa-miR-665, hsa-miR-760, hsa-miR-767-3p, hsa-miR-873-5p, hsa-miR-875-3p,
hsa-miR-876-5p, hsa-miR-885-3p, hsa-miR-943, hsa-miR-96-5p, hsa-miR-98-5p
